Organism: Homo sapiens
Source: Gene Ontology annotations
Aspect: molecular function
Evidence codes: IDA direct assay; IMP mutant phenotype; ISS sequence or structural similarity

Genes annotated directly (5):
- HMGB1 (high mobility group box 1): enables, ISS
- HMGB2 (high mobility group box 2): enables, ISS
- PSIP1 (PC4 and SRSF1 interacting protein 1): enables, ISS
- RPS3 (ribosomal protein S3): enables, IDA PMID:15707971
- TOP1 (DNA topoisomerase I): enables, IMP PMID:14654701; IMP PMID:8631793; IMP PMID:9611241

Shown not to apply (1):
- ABL1 (ABL proto-oncogene 1, non-receptor tyrosine kinase): enables, IDA PMID:9558345

GO term: supercoiled DNA binding
Binding to supercoiled DNA. For example, during replication and transcription, template DNA is negatively supercoiled in the receding downstream DNA and positively supercoiled in the approaching downstream DNA.
Identifier: GO:0097100
Parent terms: is a double-stranded DNA binding
